Phenotype: abolished protein localization to cytoplasm with protein mislocalized to nucleolus during cellular response to latrunculin B
Species: Schizosaccharomyces pombe
Database: PomBase single-locus phenotype annotations
Description: A cell phenotype observed in the vegetative growth phase of the life cycle in which the localization of a protein to the cytoplasm is abolished, and the protein is instead present in the nucleolus, during a cellular response to latrunculin B.
Identifier: FYPO:0004472
Synonyms: abolished protein localisation to cytoplasm with protein mislocalised to nucleolus during cellular response to latrunculin B; abolished protein localization to cytoplasm with protein mislocalized to nucleolus during cellular response to LatB; abolished protein localization to cytoplasm with protein mislocalized to nucleolus during cellular response to latrunculin B during vegetative growth; protein localization to cytoplasm abolished with protein mislocalized to nucleolus during cellular response to latrunculin B
Parent terms: is a abolished protein localization during vegetative growth

Genes whose perturbation gives this phenotype (2):
- clp1 (Cdc14 family protein phosphatase Clp1): clp1-6A-b (amino_acid_mutation, Not assayed or wild type, microscopy) PMID:18951025
- rad24 (14-3-3 protein Rad24): rad24delta (deletion, microscopy) PMID:16085489
